# thoracic vertebral transformation

Organism: Mus musculus
Source: Mouse Genome Informatics, Mammalian Phenotype annotations of single-gene genotypes

homeotic transformation of any thoracic vertebrae to adopt the fate of another vertebrae

Genes whose perturbation gives this phenotype (53):
- Sf3b1 (splicing factor 3b, subunit 1): Sf3b1<tm1Hko>/Sf3b1<+> PMID:15741318
- Hoxc9 (homeobox C9): Hoxc9<tm1Hsu>/Hoxc9<+> PMID:7547473
- Cdx4 (caudal type homeobox 4): Cdx4<tm1.1Jdes>/Y PMID:16396910
- Wfikkn1 (WAP, FS, Ig, KU, and NTR-containing protein 1): Wfikkn1<tm1.1Sjl>/Wfikkn1<tm1.1Sjl> PMID:24019467
- Kmt2a (lysine (K)-specific methyltransferase 2A): Kmt2a<tm1Sjk>/Kmt2a<+> PMID:7477409; Kmt2a<tm1Vss>/Kmt2a<+> PMID:11536426; Kmt2a<tm1Clgr>/Kmt2a<+> PMID:16981007
- Tapt1 (transmembrane anterior posterior transformation 1): Tapt1<L5Jcs1>/Tapt1<L5Jcs1> PMID:17151244
- Sf3b4 (splicing factor 3b, subunit 4): Sf3b4<em1Mce>/Sf3b4<+> PMID:31900962
- Phc2 (polyhomeotic 2): Phc2<tm1Hko>/Phc2<tm1Hko> PMID:16024804; Phc2<tm1Hko>/Phc2<tm1Hko> PMID:24091011; Phc2<tm2.1Hko>/Phc2<tm2.1Hko> PMID:24091011; 3 more
- Gt(ROSA)26Sor (gene trap ROSA 26, Philippe Soriano): Gt(ROSA)26Sor<tm1.1(Phc2*,EGFP)Hko>/Gt(ROSA)26Sor<+> PMID:24091011
- Zbtb16 (zinc finger and BTB domain containing 16): Zbtb16<tm1Ppp>/Zbtb16<tm1Ppp> PMID:10835630
- Nacc1 (nucleus accumbens associated 1, BEN and BTB (POZ) domain containing): Nacc1<tm1.1Jlwa>/Nacc1<tm1.1Jlwa> PMID:23922682
- Wnt3a (WNT family member 3A): Wnt3a<vt>/Wnt3a<vt> PMID:11335109
- Asxl2 (ASXL transcriptional regulator 2): Asxl2<Gt(AQ0356)Wtsi>/Asxl2<Gt(AQ0356)Wtsi> PMID:19270745
- Bmper (BMP-binding endothelial regulator): Bmper<tm1Emdr>/Bmper<tm1Emdr> PMID:18789316
- Hoxc6 (homeobox C6): Hoxc6<tm1Dds>/Hoxc6<tm1Dds> PMID:11002345
- Rarg (retinoic acid receptor, gamma): Rarg<tm1Ipc>/Rarg<tm1Ipc> PMID:8388780; Rarg<tm1Ipc>/Rarg<tm1Ipc> PMID:9240560
- Mirc1: Mirc1<tm1.1Aven>/Mirc1<tm1.1Aven> PMID:26029871; Mirc1<tm1.2Tyj>/Mirc1<tm1.2Tyj> PMID:26029871; Mirc1<tm4.1Aven>/Mirc1<tm4.1Aven> PMID:26029871; 1 more
- Ndrg2 (N-myc downstream regulated gene 2): Ndrg2<tm1.1Xzg>/Ndrg2<tm1.1Xzg> PMID:22819676; Ndrg2<tm1.1Xzg>/Ndrg2<+> PMID:22819676
- Rara (retinoic acid receptor, alpha): Rara<tm1Ipc>/Rara<tm1Ipc> PMID:9240560
- Pcgf2 (polycomb group ring finger 2): Pcgf2<tm1Hko>/Pcgf2<tm1Hko> PMID:8625838; Pcgf2<tm1Hko>/Pcgf2<+> PMID:15741318
- Rnf2 (ring finger protein 2): Rnf2<tm1Hko>/Rnf2<tm1Hko> PMID:12183370
- Suz12 (SUZ12 polycomb repressive complex 2 subunit): Suz12<tm1Hko>/Suz12<+> PMID:21059868
- Hoxb (homeobox B cluster): Hoxb<tm1Brd>/Hoxb<tm1Brd> PMID:10885747
- Hoxc (homeobox C cluster): Hoxc<tm1Nogu>/Hoxc<tm1Nogu> PMID:10753520
- Mtf2 (metal response element binding transcription factor 2): Mtf2<Gt(U3Betageo)1Ruiz>/Mtf2<Gt(U3Betageo)1Ruiz> PMID:21059868; Mtf2<tm1.1Hko>/Mtf2<tm1.1Hko> PMID:21059868
- Pgap1 (post-GPI attachment to proteins 1): Pgap1<oto>/Pgap1<oto> PMID:10529425
- Tshz1 (teashirt zinc finger family member 1): Tshz1<tm1Core>/Tshz1<tm1Core> PMID:17586487
- Hoxc4 (homeobox C4): Hoxc4<tm1Mrc>/Hoxc4<tm1Mrc> PMID:8660891; Hoxc4<tm1Mrc>/Hoxc4<+> PMID:8660891
- Cdx1 (caudal type homeobox 1): Cdx1<tm1Pgr>/Cdx1<tm1Pgr> PMID:16396910
- Hoxb8 (homeobox B8): Hoxb8<tm1Omm>/Hoxb8<tm1Omm> PMID:14623233; Hoxb8<tm1Omm>/Hoxb8<+> PMID:14623233
- Tasp1 (taspase, threonine aspartase 1): Tasp1<tm1.1Jjdh>/Tasp1<tm1.1Jjdh> PMID:16951254
- Fgfr1 (fibroblast growth factor receptor 1): Fgfr1<tm2Jrt>/Fgfr1<tm2Jrt> PMID:9694798; Fgfr1<tm5Jrt>/Fgfr1<tm5Jrt> PMID:9694798; Fgfr1<tm6Jrt>/Fgfr1<tm6Jrt> PMID:9694798; 2 more
- Dnmt3b (DNA methyltransferase 3B): Dnmt3b<tm1.1Ics>/Dnmt3b<tm2.1Ics> PMID:20439742
- Acvr2b (activin receptor IIB): Acvr2b<tm1Enl>/Acvr2b<tm1Enl> PMID:9242489
- Hoxa11 (homeobox A11): Hoxa11<tm1Ssp>/Hoxa11<tm1Ssp> PMID:7902826; Hoxa11<tm1Ssp>/Hoxa11<+> PMID:7902826
- Psip1 (PC4 and SFRS1 interacting protein 1): Psip1<Gt(betageo)1Hgs>/Psip1<Gt(betageo)1Hgs> PMID:16980622
- Cdx2 (caudal type homeobox 2): Cdx2<tm1Fbe>/Cdx2<+> PMID:9052785
- Hoxa6 (homeobox A6): Hoxa6<tm1Mrc>/Hoxa6<tm1Mrc> PMID:7918106
- Hoxb6 (homeobox B6): Hoxb6<tm1Mrc>/Hoxb6<tm1Mrc> PMID:7828847
- Hoxd8 (homeobox D8): Hoxd8<tm1Jdes>/Hoxd8<tm1Jdes> PMID:11311170
- Hoxb5 (homeobox B5): Hoxb5<tm1Mrc>/Hoxb5<tm1Mrc> PMID:7828847
- Hoxa10 (homeobox A10): Hoxa10<tm1Ipc>/Hoxa10<tm1Ipc> PMID:7667266
- Mllt3 (myeloid/lymphoid or mixed-lineage leukemia; translocated to, 3): Mllt3<tm1.1Thr>/Mllt3<tm1.1Thr> PMID:12242306; Mllt3<tm1Thr>/Mllt3<tm1Thr> PMID:12242306
- Hoxc10 (homeobox C10): Hoxc10<tm1Emca>/Hoxc10<tm1Emca> PMID:19623272; Hoxc10<tm1Emca>/Hoxc10<+> PMID:19623272
- Tert (telomerase reverse transcriptase): Tert<tm1Sear>/Tert<tm1Sear> PMID:19571879
- Kat2a (K(lysine) acetyltransferase 2A): Kat2a<tm3Roth>/Kat2a<tm3Roth> PMID:18430026; Kat2a<tm1Roth>/Kat2a<tm3Roth> PMID:18430026
- Kat6a (K(lysine) acetyltransferase 6A): Kat6a<tm1Avo>/Kat6a<tm1Avo> PMID:19922872
- Pcgf6 (polycomb group ring finger 6): Pcgf6<tm1.2Hko>/Pcgf6<tm1.2Hko> PMID:28304275
- Hoxc8 (homeobox C8): Hoxc8<tm1Phb>/Hoxc8<tm1Phb> PMID:11311170
- Bmi1 (Bmi1 proto-oncogene, polycomb ring finger): Bmi1<tm1Brn>/Bmi1<tm1Brn> PMID:7926765; Bmi1<tm1Brn>/Bmi1<tm1Brn> PMID:18366140; Bmi1<tm1Brn>/Bmi1<+> PMID:18366140
- Btg2 (BTG anti-proliferation factor 2): Btg2<tm1Spo>/Btg2<tm1Spo> PMID:15542835
- Gdf11 (growth differentiation factor 11): Gdf11<tm1Sjl>/Gdf11<tm1Sjl> PMID:10391213; Gdf11<tm1Sjl>/Gdf11<+> PMID:10391213
- E2f6 (E2F transcription factor 6): E2f6<tm1Sgau>/E2f6<tm1Sgau> PMID:12101104; E2f6<tm1Lees>/E2f6<tm1Lees> PMID:18366140; E2f6<tm1Lees>/E2f6<+> PMID:18366140

Identifier: MP:0004618
Parent terms: is a vertebral transformation; is a abnormal thoracic vertebrae morphology
